nucleoside diphosphate phosphatase activity
Saccharomyces cerevisiae S288C, Gene Ontology annotations

Catalysis of the reaction: a nucleoside diphosphate + H2O = a nucleoside monophosphate + phosphate.

Identifier: GO:0017110
Synonyms: nucleoside diphosphatase activity; nucleoside-diphosphatase activity
Parent terms: is a pyrophosphatase activity
Child terms with annotated genes: GDP phosphatase activity (2); 8-oxo-dGDP phosphatase activity (1); UDP phosphatase activity (2)
Aspect: molecular function
Evidence codes: IDA direct assay; IEA electronic annotation

Genes annotated directly (1):
- YND1 (apyrase): enables, IDA PMID:10409709; IEA

Further genes annotated to more specific terms (2):
YJR142W GDA1
